TBX18 (T-box transcription factor 18)
Homo sapiens, ChEA3 tissue library, ovary

Content: genes co-expressed with the factor in samples of this tissue

Co-expressed genes (300):
MATN2, VN1R81P, NEFHP1, PRDM13, STEAP1B, COCH, PPME1, TMEM263, OTOP2, ZNF714, CLIC4, OR2T8, SOX1, CTD-2054N24.1, LCN1, PM20D2, HMSD, GABRA5, LA16C-349E11.1, PSG9, UBE2J1, CATSPERZ, BARHL2, HSPB2, PSPC1P2,
HMGN2P6, RP11-555K2.1, EZH2, NAP1L1P1, TCP11, FDX1P1, NKX2-1, RANP1, RP11-761N21.2, AP000936.1, RPL41P2, UBE2G1, GLRXP3, NETO2, PCDHA6, HDAC2, RP11-215A19.2, AJUBA, KIF23, NCAPG2, COX6A1P2, PRTFDC1, XAGE1B, VN1R82P, ABHD17B,
CRY1, GALC, CHUK, TRIM58, SEPTIN10, GS1-184P14.2, GNGT2, RP11-34P1.2, TTK, FHL2, NEFH, RPL36AP15, HSPE1P3, SMIM13, RP11-82H13.2, C9orf40, LY6K, MEIOC, PURG, POGLUT3, TEAD1, MTND6P4, SLC25A3, BUB1, OXTR,
CTPS1, RHOBTB3, PDE1C, LIMA1, HMGB3P13, ELOVL4, CDK2, OGFRL1, RFLNB, PAFAH1B1, CEACAMP5, RAP1GAP2, HBQ1, YWHAH, ELOVL2, IL18, NRK, BEX1, RP11-420K14.3, PSG4, FMN2, LDHBP2, SLC36A4, NLRP10, SCRN1,
RP11-111F5.2, HNRNPCP7, RP11-673E1.3, CAVIN2, RP11-345J13.1, CKAP4, SSR4P1, AC091654.7, MICOS10P3, SFTA3, MYBL1, APAF1, ESX1, RP11-544O24.2, MYO1C, GNAQ, LHX2, ACTN1, FRZB, HMGN2P3, OR10A6, GPR63, HS3ST3A1, HMX2, RP11-561N12.6,
RAB23, RP5-1009N12.1, RNF182, BDNF, NPM1P24, RP4-714D9.4, HNRNPCP3, ELAVL2, PRKAG2, HMGN2P15, DUXAP6, RCOR1, RP3-431P23.2, AMOTL2, DMRTA2, SYNCRIP, USP46, C1DP1, PTK2, MTFR1, RP11-45P15.2, DPY19L2, CLIC4P3, HSPA9P1, CEP162,
RPL23AP97, PLEKHG4, PSMA2P3, INPP4B, POLR3B, AD000091.3, CNOT6LP1, RNGTT, DBF4, NPW, ADGRG6, RP11-49I11.2, PCNA, TRBV5-3, RP11-159H10.1, FABP5P7, TMPO, ZNF391, SNRPFP1, CADM2, RIC1, TRBV8-1, RP11-478B9.3, PICALM, TRBV11-1,
HOXC8, DNAJC6, CHRAC1, SEMA3D, FBXO28, SOCS5P4, CDC50A, PEG10, RP11-365O16.1, RP11-430L17.1, TMEM185B, CORO1C, CIAPIN1P, ERLIN1, DUXAP4, ZNF92, CBX3P9, SNAPC3, ZYX, TBC1D12, RAD18, SSTR5, UBE3C, GTF2H2B, CSGALNACT2,
TMA16P1, RP11-216M21.4, CENPA, STMN1, GTF3C4, RAVER2, TSPAN3, CCN1, GKN1, CENPI, HNRNPA1P8, HACD2, RP11-22B10.3, RNF145, RBM17, AC007919.18, SNX16, OR2T32P, RP11-662I13.1, RP11-641D5.1, EEF1A1, OXSR1, EXOC5, PPIAP9, ACO1,
CTD-2073O6.1, MAEA, MEX3C, ADAM9, ZNF137P, NCOR1P2, FUBP3, SCYL2, OR7E11P, RP11-257I8.1, MCM4, SAP30, SHCBP1, ZNF227, PRDM4, KIAA1143, TRBV6-9, ANKRD63, RAB39A, PPIAP3, CUL1, CHST9, UBE2Q2, PARD3, INSM2,
RNASEH1P2, DESI2, PRC1, USP45, SPRTN, SMIM45, MYOF, CDK2AP1, RPA1, MBIP, SUPT16H, TRBV7-5, DNER, ANKRD20A10P, GSK3B, SLBP, TMX2P1, SLC7A6, RP11-187C18.4, RP11-726G23.10, EEF1A1P6, TBX20, ESYT3, HOXC11, TGS1,
DCAF13P3, RP11-89K11.1, DMRTA1, NUDT21, CS, SETP14, POLR1E, ASXL1, SEPTIN14P12, PSIP1, LRRC4C, ANKRD1, RP11-481A20.10, GOLPH3, RASIP1, PPP1CC, GSPT1, TCF19, DYNLT2, DORIP1, TRBV6-8, HIGD1AP1, ADSS2, GTPBP4, CRIM1
